# respiratory epithelium

Organism: Homo sapiens
Source: Harmonizome dataset TISSUES Text-mining Tissue Protein Expression Evidence Scores
Set type: tissue
Association: protein-tissue associations from automated text-mining of biomedical literature
Measurement: association by text-mining

Epithelium of the respiratory portion of the bronchial tree. (BRENDA Tissue and Enzyme Source Ontology, BTO_0000419)

Genes (1645):
CFTR, MUC5B, MUC2, SCGB1A1, CXCL8, SFTPC, TGFB1, ICAM1, BPIFA1, CLCA1, NKX2-1, IL1B, TNF, TSLP, EGFR, ELANE, TFF3, HBE1, FOXJ1, SFTPB, CSF2, RNASE3, TAC1, MUC4, MUC1,
STAT6, FN1, IL13, AQP5, CDH1, TP53, CXCL10, DCXR, JUN, CCL11, TLR3, CNGA2, TLR2, CD79A, TLR4, CD4, ALB, CASP3, MMP9, AKT1, SFTPD, NFKBIA, TMTC1, CLCA4, MUC6,
TFF2, MUC3A, CCL2, IL6, RIGI, CALCA, CLCA2, FGF7, PTGS2, TJP1, CAT, PHF13, SOD2, PCNA, IL5, DEFB4A, LYZ, NPS, OCLN, KNG1, CNGA4, RETNLB, IL4, FOXA2, ASCL1,
F2RL1, SLPI, HMOX1, P2RY2, HRAS, ADCY2, CCL5, KRT7, FGF10, MUC7, CYP2A13, MPO, CCL17, SCNN1A, DECR1, TGFB2, VIP, SPDEF, DNAH8, HRH1, MME, CYP2A6, CCL20, DUOX1, AREG,
CLDN7, TLR5, GLB1, STAT1, CXCL1, VCAM1, CYP1A1, SPRR1B, TFF1, CLDN1, KRAS, CCR3, NRAS, TSPO, GRP, CCND1, NOS3, CDX2, NR3C1, PROS2P, NOTCH1, KRT14, CCL24, LTF, MAPK8,
CALM3, CALM2, CALM1, SRC, MMP2, CAV1, ANO2, SCNN1G, CNGB1, KRT20, SCGB3A2, MYD88, ALPP, EDN1, SMAD2, IRF3, GSTA3, GSTA1, GSTA4, GSTA2, CCL26, CCL13, KRT18, STAT3, GAP43,
MUC16, TIMP1, FOS, RELA, NOS2, TMPRSS11D, CAMP, IL1A, EPX, ANO1, DNTT, AGR2, TXN, TRPV1, SERPINE1, ALPG, ALPL, CREB1, FOXA1, MAPK14, PARP1, CXCL2, MARCKS, IL9, CHRNA4,
ENO2, TGFBR1, DEFB1, DUOX2, TNC, ACTG1, PRSS8, GATA6, CYP2B6, BPI, CCL3, ACTB, CYP2F1, CD68, PDE4A, HSPA4, ABCA3, DNAH5, ADRB2, NPY, GCLC, HBEGF, CYP20A1, FOSL1, SCNN1B,
FHIT, BMP4, PTAFR, SI, GNRH1, CYP1B1, IL17A, BAX, ORMDL3, INS, ADAM17, FOXM1, CHGA, KRT13, CASP8, VEGFA, EBF1, NGF, CDKN1A, CXCL5, BPIFA2, MMP7, LGALS7, RIC8B, CASP9,
TGFBR2, TACR1, GPX1, TNFRSF1A, MAPK3, SLC22A20P, SMAD3, PIGR, CDKN2A, NPR1, GCLM, CMA1, TRPV4, SYP, PTGDS, GUCY2C, KCNN4, DNAH9, UGT2A1, FGF1, FASLG, KRT5, IFNL1, CLCN3, ADAM33,
PRDX5, PLAU, SELE, CD86, ACE, KLF4, TF, PPIG, SMPD3, BRS3, FTH1, PTGS1, TLR9, AQP3, HIF1A, MMP12, ANXA5, NEUROG1, ATOH1, MMP1, IRF7, FTL, GPX5, RARS1, MAVS,
CYP2E1, NHERF1, GPX4, IL10, CD44, IGF1, GCDH, PTGDR2, MX1, REG3G, CCL7, HNRNPA2B1, KRT8, RAC3, RARB, TGFB3, IKBKB, GSTP1, RAC1, CXCL9, MET, SCGB3A1, PLG, SHH, ACE2,
GATA3, SMAD7, AHR, CTNND1, CDK4, IFNA1, IL32, DNAI1, KRT4, DNAI2, CARD17P, NFE2L2, CLDN4, NCAM1, ERBB2, NOS1, PLA2G1B, GAPDH, POR, ITGAM, ERBB3, KCNQ1, ADCY3, MAP1LC3B, C5AR1,
NOD1, ALOX15, HMGB1, RNASEH2A, RPS6KA5, CNGA3, BPIFB4, TRPM5, FCGBP, PRTN3, IRF1, SERPINA1, RETN, FGF2, RNASE2, TBX21, ANOS1, CRYZ, NECTIN4, MTOR, KAT5, FOXA3, TH, AQP4, P2RY6,
PANX1, PI3, ROBO2, EIF2AK3, LAP3, BPIFB3, NR1I2, SEBOX, CTSG, BDNF, CCL22, CXCR2, PLA2G4A, EGR1, ERBB4, GPRC5A, IL17F, PPARG, HPGDS, ZNF423, CYSLTR2, FOXP3, CDH2, GNAT3, FPR2,
GUCY2D, NLRP3, NGFR, TIMP2, HDAC2, NOD2, CYP1A2, LBP, A1BG, CDH5, IL31, PLCB2, BEST2, CTTN, HES5, DNMT3B, AGER, PRDX6, CLCN2, TLR7, MUC17, LGALS1, SIX1, TMPRSS2, PLA2G10,
STAT2, MUC12, GJA1, TRPM8, SPRY1, PTPN11, CCN2, PTEN, EZR, IPO13, SMAD4, TERT, SOD3, CDHR3, SLC26A9, KIRREL2, PCLAF, CALB2, SPMIP6, CRLF2, H2AX, MBTPS1, ZHX2, DDIT3, SLC11A2,
HSH2D, NEUROD1, TNFSF10, ADAM8, CXCR3, SCARB2, SCARB1, SOX2, KRT19, CADM1, CLDN18, KLK1, GSR, FOXP2, OGG1, MUC19, ODC1, ACP3, LGALS4, TRPA1, GCNT3, CHIA, P2RX7, PLD2, CLDN3,
GNGT2, WNT7B, CEBPG, SOCS3, ANXA1, PTGER4, DUOXA2, PLA2G2A, RPS6KA1, IL17RC, SLC26A4, TACR2, CD36, ITGB4, FGFR2, LPO, CXCL11, IVL, HOXA5, CHRM3, KIF22, ELF3, BPIFB1, NQO1, GSTM1,
SPRR2B, SST, FBXL19, HNF4A, SMPD1, HSP90AA1, HNMT, SP1, CCDC38, CHEK1, PDE5A, NOX1, LPAR2, ANXA2, TLR1, ITGA2, DEFB103B, ISG15, IFNB1, SCGB1C1, BCL2L1, ECE1, GADD45A, LGR5, CLDN5,
MUC20, U2SURP, DNAH7, IVNS1ABP, PAX6, APC, NES, VPS25, TRAF6, PPY, MDM2, CD46, HDAC9, GLRX, ARCN1, JAK2, IL16, CNGA1, EDNRA, OLFM2, JUND, EDN3, FGFR1, BMI1, TAAR2,
H3-3B, H3-3A, AQP1, HRH4, SGK1, DEFB103A, KLK11, ATM, CAV2, PRDX1, NRP1, ERCC5, PGF, YY1, USP10, LHX2, H3-7, SELP, ITGAE, MUC13, BECN1, VIPR1, FGF9, ITLN2, MECP2,
HBA2, MRPL4, HSF1, CCL8, LCN1, CEP164, KCNE3, CREBBP, DEFB104B, HYAL2, ABCC1, PCNT, JAG1, FUT4, IL17C, CHI3L1, IFNL2, DNAAF5, ARG1, TRAPPC5, SPINK4, LCT, DRC7, MMP3, CD34,
XRCC1, XBP1, S100A8, SPAG6, GDF11, IGFBP3, KCNK7, AK2, HMOX2, CD40, KRT3, P2RY11, PPAN-P2RY11, GSTM3, HDC, CTNNAL1, CTNNB1, SOX9, BBS4, HNRNPC, ROBO1, CDK1, LGALS3, CYP2S1, CPA4,
PDE1C, TGM2, KEAP1, CDC42, XPA, EPCAM, ABCB1, NRG1, S100A7, OR6Y1, IL36G, SFTPA1, SEMA3A, PDC, PPP2R5B, GFAP, CDX1, HSD11B2, DPP4, OR1D2, MMAA, GAL3ST4, MAPK9, CDK2, HMGA2,
DNAAF11, FOXP1, DLL1, CD80, OLFM4, FEZF1, SDC1, DUSP1, MAP2K3, FOXP4, NONO, SCGB1D4, SERPINE2, CTSS, HBA1, CCR6, S100A9, CXCR1, CTSB, RILPL1, UMODL1, ACHE, MMP14, MED28, BEX2,
CXADR, OR2H1, SPACA9, S100A4, HLA-B, CXCL12, CANX, GATA5, GRPR, GRK3, KRT12, HRH2, KHDC4, NFAT5, RB1, FBXL12, GZMB, CALB1, ZNF521, FBXL2, DKK1, ZFP30, MYLKP1, ANPEP, BEX1,
NOTCH2NLA, JAK1, HLA-C, GOPC, MARVELD2, SOX17, NOTCH2, PTPN3, GPX2, MAPT, ACO2, GNA15, FLT1, SPRY2, CPA3, ARL14, SYK, IQGAP1, CA2, ERCC4, CCR2, GNA11, LAMP1, MNX1, DUS2,
COMMD1, TPX2, MDK, TAAR5, TNFAIP3, ERCC1, HTR4, ESR1, TPT1, ODAD1, CFAP57, HDHD2, RTP1, TREH, NFIX, SPHK1, RASSF1, ABCG2, BMPR1A, TMPRSS11A, NEIL2, IL22, RTP2, LYNX1, DNMT1,
PLA2G2D, LEF1, IGSF8, ADO, MLEC, AIFM1, CHAT, GJB6, MS4A8, HOXB5, GAST, ADH5, DLL4, ADSL, NFKBIB, ST3GAL4, MMP10, C6orf89, NCALD, TRPC1, ISG20, MAP2, GJB2, BIRC3, SLC22A15,
OAS1, TAAR1, KLF10, DLX5, ADCY10, PTPA, B3GAT1, NOX4, CYP2J2, TNFRSF1B, WNT3A, SEMA4A, S100A5, MVP, NAPSA, CXCL3, NTF3, ZEB1, FOXG1, MRI1, GALNT6, VWF, GRHL2, BIRC5, CCR5,
DNAH14, DNAH12, ALOX5, SKP1, THBD, PDGFRA, ATP12A, DHX29, TLR6, NSUN3, NSUN4, DDX19B, SLF2, OR3A1, SIM2, ATP4A, VN1R1, XPC, B3GAT2, LAMB2, CXCL6, HSPA8, NEDD4L, ORMDL2, UNC13B,
DNM2, SFTA2, NSUN6, MCM8, H4C3, H4C2, H4C1, H4C6, H4C5, H4C4, H4C12, H4C11, H4C9, H4C8, H4C15, H4C14, MRC1, NFIC, H4C13, MMD, H4C16, NRP2, BMP2, TFRC, NPPC,
SEMA3F, SLC35A2, IL1RN, ANO6, ITGA4, MECOM, CD151, PTPRD, CEACAM6, AK6, NFIA, PTPN12, SLC26A3, NMB, MIF, RGS2, SELL, BCL2, FZD2, IL1R1, MPIG6B, CEBPD, MICA, EPHX1, CDC20B,
EBF3, DYNC1H1, VANGL2, COL3A1, DNAJC5, IFIT5, DAB2, TSHZ1, PRKN, DYNLRB1, ITGAL, ESAM, DRC2, CEP290, CD1C, TICAM2, TSC22D3, GSK3B, EREG, LMLN, HDAC1, ITLN1, STOM, CDKN1B, CETN3,
LEP, IFNAR1, ITGB6, WIF1, CEACAM1, CDKN1C, PELI1, LRRC3B, DES, MST1, C3AR1, MLF1, G6PD, LTB4R, PTGES, ST3GAL3, GPR32, GSTT4, P4HB, MYLK, GSTT1, LGALS2, SERPINA4, MMP8, ATG5,
WNT5A, CCL1, ITPR3, SUCLG2, ELF5, MKI67, HIKESHI, MGAM, TBX4, NSUN7, BEST1, MAP4, PGLYRP1, STK11, CCN4, IL2, F3, MAP2K1, ADM, DRAXIN, CD55, STAM2, CCDC39, NELFCD, RAG1,
APLP2, TGM1, XRCC6, PSMC6, RILPL2, ITGB8, ALDH1A3, FST, LTBP4, SPINK1, RAG2, MMP13, IL33, SIRT1, OSM, LOX, MIR187, CCNO, HAND1, ARSB, ATP6V1A, NPPA, ABCC3, ITGB2, LY96,
TJP2, CTSE, MAP2K4, AGAP2, CDK6, ALDH3A1, ELP1, NKX2-8, MLH1, IL9R, NFATC3, KLF5, IGFBP6, IL33R, CBL, TOM1, GAL3ST2, SRPK2, ELAVL1, CTSL, SFTPA2, TUBA1A, CCNB1, ACVRL1, CST4,
SULT1A4, EDA, ATF4, CCR1, PIP, NUCLEOLIN, MAP1B, PRSS1, EGLN2, TAS2R4, KCNK13, PTCH1, PLCB3, GCSH, CISH, F2R, ATP6V0A1, CYP4B1, OR2W3, YIPF6, ARMCX1, EMX1, MCAM, EYA1, CASP4,
FEZF2, REL, SPEF2, HTR1E, PRKDC, NFKB1, ODAD4, NXNL2, DMBT1, GFI1, KDR, CEACAM5, RPS6KB1, TAS2R14, DDR1, GGT5, NMBR, EZH2, PLCXD3, LGALS7B, TMEM190, KCNQ5, HGF, TXNRD1, IL13RA2,
MID1, MYC, POMC, BEST4, SEC11A, PANX3, CD200R1, EBF2, TEF, JAK3, ELP2, TSC2, MSH2, PLEK, KCNK6, CD40LG, OR51E2, HNRNPDL, CTSK, PTPRN2, SLC4A2, TOLLIP, MT1X, PIK3CB, LDLR,
KCNMA1, IL17RE, CYP3A4, PACS1, TYRO3, CHL1, FURIN, CFAP52, ILK, APOE, ORMDL1, DCN, MGP, E2F4, IARS1, IL27RA, RDX, SERPINB2, CDIPT, PXN, SEZ6L, KRT15, PRNP, SMAD1, EHF,
PYY, TNFSF4, PRF1, FZD1, TRPC6, MIR21, GLRX3, CD59, GPX3, KLK8, S100A2, IGFBP2, CLCN6, MYCBP2, KCNK1, EPB41L4B, SMOX, SRSF10, RFX3, NFKBIZ, P2RX1, ACP7, PAX9, DPCD, GOT2,
CTCFL, SERPINB1, NME3, NME4, CSN1S1, LTC4S, ABLIM3, CHRNA3, SLC5A5, GDF15, FOXF1, PROS1, ERVW-1, OIT3, CASR, LRRN4, IL4R, NPAT, SERPINB4, IKBKE, PSORS1C2, SIAH2, CUL1, KIF14, IRX1,
ATF7IP2, EPHA5, FCGRT, TAS1R1, NLRP6, COL17A1, TBXA2R, RACK1, BMP7, GRB2, NEUROG3, CHUK, NUMB, MX2, DENND1B, AMER3, TRPV3, SDAD1, SERPINI2, REEP1, LUM, GAREM1, TUBG2, DEFB106A, BSG,
LEPR, S1PR1, HSPB1, CAPS, CD200, NOG, CD5L, STK16, AOX1, ATF5, SMPD2, B3GNT1, CCNF, CSMD3, CD9, C6orf15, EMX2, NOTCH3, S100A6, SDF4, IRAK1, OR4N4, DUOXA1, ATF3, PPP2R2D,
DUSP6, GATAD2B, DICER1, ADIPOR1, TPSB2, EEF1D, ODAD2, BRD4, BMPR2, SULF2, ALK, FEN1, CCDC59, XDH, ZBTB1, ST14, NTS, CETN2, AKR1B1, NCOA2, ZNF699, GSTM2, NPHP3, SLC25A16, ITPR1,
CLC, ATF6, HOPX, KRT16, LCN2, TAAR6, UGT1A10, POLL, CCND3, DDIT4, PGM3, KRT10, NPY1R, UGT1A4, RBMS1, KCNS3, EDNRB, ETS1, ITGB7, RNASE1, SDHAF2, CD69, SLC39A8, BCL2L11, TMEM11,
NOXA1, BAZ1A, NMNAT2, BIRC2, TAX1BP1, GPR162, DENND2D, ID2, MDM4, KCNQ3, SEC14L3, WWTR1, LPCAT3, PTS, SIK1, ERN1, SLC24A1, NME1, ATIC, CA6, ATG7, ATP6V1C2, RYK, PMEPA1, SLAMF1,
CCR8, RELB, RAP1GAP2, HYKK, PLAT, CETN1, CTSD, FSTL1, SPRR2A, SPP1, TIAM1, SLURP1, COTL1, KHSRP, PIK3CA, TCERG1L, UBA7, DRC4, DLGAP4, PALM3, KRTAP1-3, KRTAP1-1, TRIM33, SIGIRR, IFRD1,
PARD6B, KREMEN1, TOB1, MPHOSPH9, IFNLR1, JUNB, NGLY1, DSG2, CAP1, AHSA1, CNTN2, MAPKAPK2, DOCK11, PCSK4, HS3ST2, RAB3IL1, PRDM5, IGF2BP3, TUBA1B, EBF4, KIRREL3, EFNA3, GUCY1B2, GUCY1A2, IL18R1,
PSMB6, GUCY2F, H2BC21, KLF7, NDUFA9, PCDH11Y, EML5, FUCA2, PCDH11X, DSCAM, RPLP1, FABP5, SQOR, DYRK2, ERMN, PEBP4, PPP1R3B, ARHGEF18, F2RL3, TBL1XR1, NRCAM, NXNL1, KCNT2, ELP5, XCL1,
HES6, SAMHD1, GPX7, LSM3, PRSS22, NDUFB11, GNRHR, IFT140, IFT52, SAMD14, CHD7, PCDH20, ABI3BP, CRMP1, MXD4, ROMO1, PDE1A, RIPK1, RGS3, SLC35D2, ABLIM1, TTC8, ADAM21, PLXDC2, DAP3,
NINJ1, SCN9A, MIR26B, LYPLA1, SUMF2, DSCAML1, OR51E1, KDM1A, BRD2, ELF4, SH2B1, IRAK2, HACL2, UQCRFS1, PROKR2, CLIC2, GRM1, CD93, NRTN, MYO7A, DKK4, GDNF, PCDH10, CDH15, HPS1,
GUCY1A1, GJD2, ATP5MC1, NOCT, MCM4, PRKD1, FOXE1, NEUROG2, DNAJC7, RASGRP4, CYP2C18, SCGB2A1, DPYSL5, ITSN1, CAPZA1, SARM1, CNTLN, LCMT2, NPR2, NEFM, GABBR2, NAV2, IFT57, ATP5MC3, COLQ,
TET3, TUBB1, GUCY1B1, CITED2, CDH10, CNTF, PLCD3, SLC24A4, TRPC4, SPRY4, SUCLG1, RUVBL1, AXL, WNT5B, HMX2, MIR215, RPS23, STK40, BPIFB2, PDSS2, USP12, WNT7A, GULP1, CHRNA9, CARD10,
FPR1, UBA52, RBM5, MYO5C, ARRB2, NUBP1, SAMD4B, ATP6V1E1, RIPPLY3, SRSF6, ACVR1B, SLC25A19, CAPN12, PDCD1LG2, KLK12, SKA2, RPGR, SEMA4B, B9D2, CPVL, WFDC2, MYBL1, GPR27, RHO, MYO9A,
CDC25C, ANGPT2, RIOX2, PDE7A, DYNC2LI1, EFNA5, RPLP2, MYCL, CST1, FUCA1, UBXN1, PSPN, APLP1, CORO1B, OTX2, ADAMTS19, PLVAP, HNRNPA1, SLC22A8, ACAP1, DEFB104A, GADD45B, CACNG7, INSM1, MYO5A,
NUBP2, FZD7, RNF135, PFKFB1, SLC22A9, SULF1, FZD9, ARHGAP35, UGT1A7, TPSG1, CDC37L1, UGT1A8, UGT1A5, MARK3, ZNF224, TNFRSF14, AQP12B, MEGF11, SULT1A3, TMPRSS9, LPAR4, MMP15, SASH1, NRF1, MS4A2,
SARNP, MGST1, POLR3B, VAMP8, SPHK2, SORD, PIEZO1, BCL2L2, UGT1A9, MIR190A, ECI1, ETV4, PRKCB, G0S2, SIX4, EYA2, SLC15A4, BPIFC, C2CD4B, CA11, DYRK1B, INPP4A, ARNT, IL22RA1, SKA1,
CADPS, ATP6V1B2, GNRHR2, NPRL2, ING2, MAP3K14, MIR15B, DOCK6, ZNF195, CYP26A1, UPK3B, ELK4, NAMPT, SERTAD3, PRKCZ, HNRNPD, UNCX, STATH, VAV2, KCNK5, MSX1, RAB4B, HIVEP2, NSUN5, APOL2,
KIFAP3, IL1RAPL1, UGT1A1, IGSF9, MIR10A, ULBP3, EFS, COX5A, CCL28, CROCC, HMGN2, UNC13C, YEATS4, TNFAIP2, CLK3, CDC25A, CYP26B1, CNTN4, UPF1, PLA2G4B, JMJD7-PLA2G4B, KRTDAP, ART3, SFMBT2, MIR93,
HYAL1, BOC, PLPP3, AQR, RTN4RL1, LAYN, ACTL6A, PDE6C, XRN2, MYO10, CASP7, UGT2A3, AKR1C1, SMC3, CRTAC1, VEGFB, XRCC5, PCDH19, SLC15A2, VDAC2, ABCA7, GOLGA5, ITGB1, NEU4, SEMA4C,
OLIG3, STMN2, DIXDC1, GABRP, ZMYND10, OR1J2, SIX5, NAAA, C1QBP, BTG2, IL12RB2, IGKV1-17, CEP120, TRADD, GABRE, TNFSF13, COPS5, MYO18B, NFIB, MKS1, P2RX3, TST, SULT1C2, UGT1A3, SPAG16,
SEPTIN7P2, ING3, UBE3C, HMCN1, PLA2G4C, DMBX1, MFSD2A, GALNT3, DMKN, BIN3, DNMT3A, NDUFA5, DRAM1, KCNN2, EBAG9, EFEMP1, CELSR2, TTLL1, HSF4, RNF25
